# glycerol kinase deficiency

Organism: Rattus norvegicus
Source: Alliance of Genome Resources disease annotations
Evidence codes: IEA electronic annotation

An inherited metabolic disorder characterized_by wide range of phenotypic variability; patients can have severe metabolic and CNS abnormalities, while others possess hyperglycerolemia and glyceroluria with no other apparent phenotype and that has material basis in mutation in the GK gene on chromosome Xp21.

Associated genes (3):
- Gk (glycerol kinase): implicated via orthology, IEA based on GK (Hsa), Gk (Mmu), Gk1 (Dme), Gk2 (Dme), R11F4.1 (Cel)
- Gk2 (glycerol kinase 2): implicated via orthology, IEA based on Gk1 (Dme), R11F4.1 (Cel)
- Gykl1 (glycerol kinase-like 1): implicated via orthology, IEA based on Gk1 (Dme), Gk2 (Dme), R11F4.1 (Cel)

Identifier: DOID:0060363
Synonyms: DEFICIENCY OF GLYCEROL KINASE; GK1 deficiency; GKD; GK deficiency; hyperglycerolemia
Parent terms: is a carbohydrate metabolic disorder
